heparan sulfate proteoglycan metabolic process
Gallus gallus, Gene Ontology annotations

The chemical reactions and pathways involving heparan sulfate proteoglycans, which consist of a core protein linked to a heparan sulfate glycosaminoglycan. The heparan sulfate chain is composed of the repeating disaccharide unit beta-(1,4)-N-acetyl-D-glucosamine-alpha-(1,4)-hexuronic acid, the former being either sulfated or deacetylated on its amino group as well as sulfated on one of its hydroxyl groups, and the latter being a mixture of sulfated and nonsulfated D-glucuronic and L-iduronic acids.

Identifier: GO:0030201
Synonyms: heparan sulfate proteoglycan metabolism; heparan sulphate proteoglycan metabolic process; heparan sulphate proteoglycan metabolism
Parent terms: is a proteoglycan metabolic process
Child terms with annotated genes: heparan sulfate proteoglycan biosynthetic process (24); heparan sulfate proteoglycan catabolic process (10)
Aspect: biological process
Evidence codes: IEA electronic annotation

Genes annotated directly (2):
- SULF2 (sulfatase 2): involved in, IEA
- SULF1 (sulfatase 1): involved in, IEA

Further genes annotated to more specific terms (32):
- HS3ST4 (heparan sulfate-glucosamine 3-sulfotransferase 4)
- EXT2 (exostosin glycosyltransferase 2)
- NDST4 (N-deacetylase and N-sulfotransferase 4)
- A0A8V0XQM5
- XYLT2 (xylosyltransferase 2)
- HS2ST1 (heparan sulfate 2-O-sulfotransferase 1)
- GLCE (glucuronic acid epimerase)
- HS3ST6 (heparan sulfate-glucosamine 3-sulfotransferase 6)
- GUSB (glucuronidase beta)
- UGDH (UDP-glucose 6-dehydrogenase)
- NAGLU (N-acetylglucosaminidase, alpha)
- HS3ST1 (heparan sulfate-glucosamine 3-sulfotransferase 1)
- EXT1 (exostosin glycosyltransferase 1)
- HS3ST1L (heparan sulfate glucosamine 3-O-sulfotransferase 1-like 1)
- B3GALT6 (beta-1,3-galactosyltransferase 6)
- IDS (iduronate 2-sulfatase)
- GPC1 (glypican 1)
- HS3ST5 (heparan sulfate-glucosamine 3-sulfotransferase 5)
- SGSH (N-sulfoglucosamine sulfohydrolase)
- HS3ST3A1 (heparan sulfate-glucosamine 3-sulfotransferase 3B1)
- NDST3 (N-deacetylase and N-sulfotransferase 3)
- A0A8V0Z1U8
- NDST2 (N-deacetylase and N-sulfotransferase 2)
- EXTL1 (exostosin like glycosyltransferase 1)
- GNS (glucosamine (N-acetyl)-6-sulfatase)
- EXTL3 (exostosin like glycosyltransferase 3)
- HS6ST2 (heparan sulfate 6-O-sulfotransferase 2)
- HS6ST1 (heparan sulfate 6-O-sulfotransferase 1)
- HGSNAT (heparan-alpha-glucosaminide N-acetyltransferase)
- NDST1 (N-deacetylase and N-sulfotransferase 1)
- HPSE (heparanase)
- XYLT1 (xylosyltransferase 1)
